GO term: positive regulation of protein localization to adherens junction
Species: Sus scrofa
Database: Gene Ontology annotations
Description: Any process that activates or increases the frequency, rate or extent of protein localization to adherens junction. An adherens junction is a cell-cell junction composed of the epithelial cadherin-catenin complex at which the cytoplasmic face of the plasma membrane is attached to actin filaments.
Identifier: GO:1904704
Synonyms: positive regulation of protein localisation in cell-cell adherens junction; positive regulation of protein localisation to cell-cell adherens junction; positive regulation of protein localization in cell-cell adherens junction; up regulation of protein localisation in cell-cell adherens junction; up regulation of protein localisation to cell-cell adherens junction; up regulation of protein localization in cell-cell adherens junction
Parent terms: is a positive regulation of protein localization to cell-cell junction; is a regulation of protein localization to adherens junction
Regulates: positively regulates protein localization to adherens junction
Aspect: biological process
Evidence codes: IEA electronic annotation

Genes annotated directly (1):
- DSG3 (desmoglein 3): involved in, IEA
